combined oxidative phosphorylation deficiency 37
Xenopus laevis, Alliance of Genome Resources disease annotations

A combined oxidative phosphorylation deficiency characterized by hypotonia, failure to thrive, liver disfunction, and neurodegeneration that has material basis in homozygous or compound heterozygous mutation in MICOS13 on chromosome 19p13.3.

Identifier: DOID:0111499
Synonyms: COXPD37; MICOS13-RELATED CONDITION; MITOCHONDRIAL HEPATO-ENCEPHALOPATHY
Parent terms: is a autosomal recessive disease; is a combined oxidative phosphorylation deficiency
Evidence codes: IEA electronic annotation

Associated genes (1):
- micos13.L (chromosome 19 open reading frame 70 L homeolog): implicated via orthology, IEA based on MICOS13 (Hsa)
